Organism: Homo sapiens
Source: Harmonizome dataset HuGE Navigator Gene-Phenotype Associations
Set type: phenotype
Association: gene-phenotype associations by automated GWAS curation
Measurement: genetic association by text-mining

Genes (206):
TLR4, PTPN22, IL5, IL6, CIITA, KIR2DL3, IL9R, SPRR1A, TIMELESS, HLA-B, IVL, S100A10, TLR1, STAT3, BCL2A1, LRRC32, NLRC4, CYP24A1, FCER1A, KIR2DS1, HNMT, GSTM1, IL12RB2, FLG, TNF,
KIR3DP1, IL13RA1, ZGPAT, PGLYRP3, LAMA3, KIR2DL5A, HAVCR1, IL18R1, IL1B, IL2, PFDN4, STAT6, LAMB3, IL4, PYHIN1, IL18, FADS2, LCE5A, GRAMD1B, TGM1, TAP2, IL9, IL10, FLG2, MCC,
S100A14, IL31, LAMC2, ST2, CMA1, CCL2, IL5RA, GSTT1, IFNG, IL7R, HLA-DQB1, VDR, NOD2, GLB1, HAVCR2, CRB1, LORICRIN, RAD50, TBXA2R, TIMD4, VEGFC, IL16, CYSLTR1, CD209, IL4R,
IL13, S100A3, TMEM79, IFI16, TGM3, GSTP1, PSMB8, COL6A5, VEGFA, CXCL8, EPO, IL13RA2, DEFA4, KIR3DL3, SCGB1A1, FCGR1BP, S100A1, NLRP12, MBL2, HLA-C, RNASE3, DEFA5, MBP, IL18RAP, IL6R,
TGFB1, PCDH1, HLA-DQA1, MTHFR, KIR2DS4, NGF, TNFRSF6B, IRAK3, KIR3DL2, CRLF2, RUNX3, TMEM232, ERBB3, IFNGR1, TSLP, TIRAP, LTC4S, IL1RN, TAP1, BDNF, NAT2, EMSY, ELP1, LTA, C3,
HRH4, TOLLIP, KIF3A, CD14, HLA-A, LCE3B, SLC6A4, IL17F, TLR6, KIR2DL4, CSF2, IL1R1, PHF11, S100A6, MS4A2, CCL17, TLR9, FADS1, NFKB1, KLK7, NOD1, DEFB1, CCL5, KIR2DS5, LEMD2,
CYSLTR2, DEFA6, NLRP10, FLT4, LCE3C, CCL11, S100A5, IL1A, PSMB9, ACTL9, GATA3, CCR4, HLA-DRB1, ORAI1, DUSP1, S100A8, HRNR, IL12RB1, SPINK5, KIR2DL1, RAB31, TLR2, NPSR1, KIR2DS3, ACP1,
IL33R, NLRP1, ADM, TGM5, KIR2DP1, S100A7, OVOL1, CTLA4, S100A2, VEGFB, ADAM33, IL12B, KIR2DL5B, RNASE2, S100A9, SPRR1B, CCDC80, IL12A, IRF2, LCE3A, CARD11, KIR3DL1, KIR3DS1, KIR2DL2, NLRP3,
FCGR2A, SLC25A46, KIR2DS2, S100A4, OR10A3, MYD88

Gene set: Dermatitis, Atopic
